Organism: Mus musculus
Source: Enrichr library MGI Mammalian Phenotype 2017
Set type: genes associated with a phenotype

Genes (20):
Aebp1, Bmp1, Bmp2, Cdkn1c, Cyp26a1, Efemp1, Gli3, Grhl2, Laptm4b, Lrp1, Lum, Nuak1, Pdgfra, Pitx2, Psph, Rpl38, Scrib, Sec24b, Slc27a4, Slit3

Gene list: MP:0000757 herniated abdominal wall
